ZNF524 (zinc finger protein 524)
Homo sapiens, ChEA3 tissue library, pancreas

Content: genes co-expressed with the factor in samples of this tissue

Co-expressed genes (300):
ATP5F1D, NT5C, CHLSN, MRPL41, MZT2B, PGLS, C8orf82, TRIR, MZT2A, TMUB1, ZDHHC12, COMTD1, B3GALT4, ZNF580, INAFM1, OXLD1, SSNA1, RNF126, PTRH1, DOHH, JOSD2, BBLN, SSBP4, TRAPPC5, GADD45GIP1,
METTL26, GPX4, NDUFS7, FAAP20, PAXX, FAM174C, PPP1R35, CISD3, TMEM160, CCDC124, MOSPD3, NICOL1, PEX11G, TMEM54, MAGIX, NME3, FAM89B, NDUFA3, CST3, NR1H2, NUBP2, DPP7, MCRIP2, PIN1, PHPT1,
SHARPIN, REX1BD, MCRIP1, DGCR6L, CHMP6, SCAND1, LIN7B, COPE, B3GAT3, AGPAT2, SLC33A2, PRR7, SDHAF1, RABAC1, ECI1, C19orf25, MIF, GUK1, DNPH1, LENG9, STUB1, NDUFA11, NDUFAF3, NDUFB7, FBXL15,
PTGES2, CRIP2, SMIM29, OCEL1, GPX1, SLC39A3, MAP1LC3A, SMIM22, ARL6IP4, TGFBR3L, WDR18, SELENOW, DBP, MVB12A, CTU1, NUDT22, MICOS13, MPG, AP4M1, DNAJC4, COMT, NUDT14, MRPL23, MIEN1, CCR10,
CCDC12, CAVIN3, NUDT18, CCDC107, FAM3A, RAB24, DNAJC30, TSR3, TBCB, DDA1, HSPBP1, CCS, MRPL38, DDRGK1, STX10, ABHD14A, DHPS, RTL8C, ANTKMT, KRT10, TRPT1, GNPTG, CARD19, JUNB, TCEA2,
SELENOM, PEX16, DNLZ, HAGH, PPDPF, ETHE1, LTC4S, NDUFAF8, C1orf35, ZNF428, ALKBH7, TECR, TPGS1, PSMB10, MOB2, RTL8A, SERTAD1, RAD23A, THAP7, SERTAD3, ZC3H3, TMEM134, JMJD8, MBLAC1, CHCHD5,
EXOSC4, HINT2, SCRN2, F12, CLPP, AIP, BAD, POLD4, SDF2L1, KRTCAP3, VPS28, ID1, RPP21, ZNHIT1, TIMM17B, TNFRSF12A, MMP24OS, COX5B, YDJC, GPAA1, NUPR2, TIMM13, ZFAND2B, CDIPT, ARSA,
TAF10, BLVRB, LAGE3, TRAPPC6A, TBC1D22A, COX17, B3GNT8, IDH3G, AURKAIP1, OGFOD3, NDUFS8, MRPL53, POLR2E, DBNDD2, RHBDD3, NOSIP, HSPB1, PDLIM4, CDK2AP2, PRDX5, TMEM219, YPEL3, GFER, USE1, SLX1A,
OAZ1, COMMD5, EGFL7, ANKRD54, SYNE4, FUZ, TFPT, DCXR, MCOLN1, ABHD14B, TSSC4, TESC, FDX2, TMEM238, SYNGR2, ECSIT, ACOT8, TRADD, GSTK1, AK1, CTD-2192J16.22, RAB11B, HSD11B1L, PNKD, METRN,
PWWP2B, MRPL34, UBTD1, SELENOH, RNH1, CD72, RRAS, TSPO, SNAPC2, ZNF837, MRPS34, SPACA9, C19orf73, C21orf58, PEMT, ARL4D, EDF1, RAB4B, TMEM191A, PIH1D1, SDR39U1, NSUN5P2, TSTD1, CH17-472G23.2, CDC34,
NDUFC1, SSR4, UQCR11, CD14, ANKRD39, LAMTOR4, CLEC11A, YIF1A, RIPPLY2, KRTCAP2, TMEM205, TEX264, ZNHIT2, MRPL28, COX7A1, CYSTM1, NINJ1, CYB561D2, ARL16, MACROD1, CUTA, PAM16, HSBP1L1, ZFTRAF1, CLDN3,
GPANK1, LMO1, SLC25A39, MTLN, C19orf81, ZDHHC24, POLR2I, ELOF1, TREX1, CNPY3, MED16, COQ4, RBM42, APBA3, CCDC106, LHPP, SPSB3, PIM3, CATSPERQ, FXYD2, TZMP1, TSEN54, LENG1, TUSC2, COPS9
